Set: hsa-miR-4772-3p
Species: Homo sapiens
Database: Harmonizome dataset TargetScan Predicted Nonconserved microRNA Targets
Link: http://www.targetscan.org/cgi-bin/targetscan/vert_70/targetscan.cgi?mirg=hsa-miR-4772-3p
Set type: microRNA
Association: target gene-microRNA associations predicted using nonconserved miRNA seed sequences
Measurement: association by computational motif search

Genes (538):
IL36B, PI4K2A, TMEM161B, DCAF12L2, RBM48, ATPSCKMT, TAF9, SIPA1L1, ABCB10, FAM234B, NEK9, SERPINB11, RAB9A, LSM14A, MRPL19, PIGY, IL13, TTC9C, TRIM55, SELENOK, GOLGA4, CBLN3, SEM1, COA5, LPAR1,
NEB, SRD5A3, RAC1, CCDC82, SMIM43, PRKAR2B, APRG1, SP110, SLC3A2, SUDS3, ITGA2, CDR2, PRDX2, HAUS6, FBXO22, PSMA1, HMGXB4, CSRP3, AGTR1, MRPL58, TTC19, KCTD21, SLC25A27, PFKFB4, FCRL4,
INTS7, AMD1, IPO5, ZNF670, ATF3, HP1BP3, TRIB2, VEPH1, TRPC6, MDH2, PPFIA1, RTN4, PLEKHS1, C4orf46, PRR23C, MAPK14, KIF5C, CD28, RPS6KC1, ANO4, SERAC1, CEP57L1, RIPK4, PPM1A, TTC13,
HTRA1, GIT2, TICAM2, CALHM5, OGT, RAE1, TMED7-TICAM2, HPCAL1, HEATR1, MTMR6, UBL7, NINL, TMEM245, LPCAT1, RBFOX1, FAM3C, TRAM1, ZNF532, PALLD, RUBCN, PACSIN2, CPSF4, OMA1, IRAG1, PDE3B,
GPLD1, PCDHAC1, GLRA2, FOXA2, FKBP1B, DCAF8L1, PTGER4, JADE1, SYNDIG1L, DPPA5, CBLB, RNF4, WIPF3, SLC17A6, ACLY, LINC02908, EIF1AX, SELENOI, PTGFR, PCDHAC2, NKAPL, PCDHA3, SEC14L3, PCDHA1, ZNF146,
RNF11, PCDHA6, PCDHA7, RFLNB, MAGOHB, CETN3, MARCHF9, PCDHA10, PCDHA11, PCDHA12, PCDHA13, E2F3, PCDHA2, HOXB4, PCDHA4, ELF1, PCDHA5, NMUR1, ICA1L, ALDH7A1, DKK3, ATP6V1C1, TLR5, KCNA6, NANOS1,
PCDHA9, PCDHA8, FGR, MTMR9, THEMIS, BPTF, ELOVL7, NSRP1, NFRKB, ST8SIA1, TFRC, PEX26, CAMKK2, SET, UTP25, ZNF555, CDCA4, SRP14, IPCEF1, CDSN, EYS, SEMA6D, SMAD2, KLHL5, E2F8,
KDM3A, CTBP2, ABCC5, MRPL18, RAB27A, PLA2G4A, HNF1B, ZNF25, PDCD6IP, TMEM260, RPE65, UNC119B, ZNF558, MED7, EMC4, ANKRD13A, CRY1, SCN4A, FRMD6, B3GALNT1, VGLL3, NT5E, COL6A6, MED21, ZNF281,
ZNF805, CDC42, SCOC, ADO, HNRNPLL, SP5, CBLN2, SPON2, CHD9, GGA2, ZNF215, LRRN1, AZIN1, TAF7, ZNF277, NUDT21, EFCAB13, TRPM1, SPTLC3, CCDC90B, SLC17A5, MAOB, GLRB, CANX, CMTM3,
PTPRU, POC1A, ARHGEF10, ZNF324, COX18, PTPRJ, CXCR1, TASP1, CYB5D1, TBCEL, ZNF415, DMRT2, AREL1, LAMP2, RNF112, EIF5AL1, ARMCX6, ATG14, CLUL1, GLB1L2, CAMK2N1, MIMS2, MYBL1, PAN3, NTRK2,
CENPBD1P, TRIM33, CIMAP2, SHC3, COL6A1, PLCB4, IL5, EIF1B, CBFB, YAP1, B4GALT6, CNOT6, MBP, DNAJB9, RHOJ, VAMP7, CGGBP1, MC2R, MCMBP, TCF24, DYNLT3, COX11, LAMC1, SNAP23, MRPS6,
TMEM41B, ZNF497, CRMP1, PHLDB1, SLC39A9, ZNF385B, DFFA, CAP2, HKDC1, CELF3, ARL6IP5, NR4A3, SHROOM4, USP25, RIT1, SHOC2, HOXD1, KBTBD12, MRGPRX3, GPR158, GORAB, HOXB9, RPA4, LTAP1, TET1,
CSNK1G3, ZMYND11, SERPINA5, NREP, DSC3, TRIL, ATP9A, AP5B1, SCML1, MPZL1, H3-3B, TSGA10, LINC03122, FAM111B, OTULINL, PTAR1, LRRC8B, MARCHF7, IRAK4, CDH6, KIAA1328, RBBP9, MDC1, TPRG1L, TPCN2,
ALG6, MSI2, SP8, PTBP1, LRRC66, MOSPD2, CHD6, RNF183, TNIP1, MIMS1, CPEB1, CDC37L1, VNN2, BRD10, GAGE1, EHD1, ARHGAP44, DAP3, ADH6, TRIAP1, NPR3, CNNM1, MYH9, MGAT4A, RAD51,
GEMIN8, SLC1A1, TAFA3, PRELID2, ZMYM6, ZNF621, ZNF551, RPAP3, POTEM, ACBD7, ATP5PB, NXPH3, POP5, PAX3, CBLN1, POTEG, MET, NCOA3, POTEH, ZHX2, SCYL2, IL10, NSG2, CCNK, COL9A1,
FCAR, UGT3A1, VPS54, SLAIN1, SEC22C, PNISR, ZNF394, ANTXR2, NCOA4, LYRM4, NR4A2, TRNAU1AP, DNM3, DMBX1, SP100, GUCY2C, TENT5A, ABI3BP, SLC35B2, CRBN, CAAP1, MFSD8, SMIM7, PKP1, CCDC144NL,
GAB1, IQGAP1, PIN4, DHFR2, HNRNPH3, ZSWIM7, LPGAT1, SERPINB5, SLC41A2, NOL4L, MCM6, TMEM218, ITFG2, MIER1, HS6ST3, HOXA11, PDK4, RAB11FIP5, ARF6, NOMO1, CSDE1, NOMO3, NOMO2, ZNF431, SPRED1,
ZNF587B, TRAF6, SSTR2, CA14, ETS1, SLC68A1, ZNF611, VPS37B, FGF5, ST8SIA5, LRRC58, DCUN1D5, DCUN1D1, CACNA1C, ZNF45, S1PR3, ADAMTSL3, FBXO48, RRP1B, ERCC1, MYEF2, ARAP3, COX19, SIRAL1, COL8A2,
PRPF19, RAD51AP1, FGF14, MAT2A, FAM184B, KANK2, HAUS5, PBLD, EXOC3, LRRFIP1, PIP4P1, GXYLT1, C3orf38, FASTKD2, TNIK, PSME3IP1, KCNH6, SLC1A4, XRCC5, CLMP, RAD50, CRYZL1, ACSS3, GTF2H3, ZNF343,
CABLES2, ZNF528, ZNF816-ZNF321P, UBE2Q2, RIOK2, TRIM65, SLC26A9, DCTN5, P3H4, NR5A1, GLB1L, ERGIC1, KCNMB1, TRIM14, POLH, OXR1, C22orf39, BTBD7, RNF139, BTG1, LNPK, CILK1, CHST5, PDE4D, POLK,
SPN, CHRNB2, SDC2, DNAH11, TBC1D30, SUGP2, RSPH1, IL2RB, PI4K2B, NSF, ZNF473, PDPR, ZNF37A, UBL4A, ERICH4, RCBTB2, PRRG4, DCLK1, PDE7A, TMEM67, MRPL14, TLR2, ZNF714, C1QTNF2, HYPK,
WWC3, CABP4, LDLRAD4, METTL2B, FAM107B, ZNF350, ZNF518A, TRPV1, THRSP, CDH22, SLC39A1, FBXO9, MEP1A
